Gene set: KCND1 IDG ionchannel ARCHS4 coexpression
Species: Homo sapiens
Database: Enrichr library ARCHS4 IDG Coexp
Set type: genes whose expression correlates most with the named gene across public RNA-seq samples
Resource: http://amp.pharm.mssm.edu/archs4

Genes (299):
ABCA7, ABTB1, AC002984.2, AC008759.1, AC018755.18, AC093162.5, ACKR1, ADAM8, ADGRE5, ADGRG3, AKAP17A, AKAP8L, AKT1, AL590762.7, ALPL, AMPD2, ANAPC2, ANKRD26P1, ANKRD52, AP3D1, AP3M2, AP5B1, ARAP1, ARAP3, ARFGAP1,
ARHGAP11A, ARHGAP27, ARHGAP4, ARID2, ARL6IP1P3, ARRB2, ATG16L2, ATP13A1, ATXN2L, ATXN7L3, BAZ2A, BCL3, BCL6, BNC1, BTBD2, BTN2A1, C19orf38, CAPN15, CARM1, CBL, CCDC117, CCDC88B, CDK5RAP3, CEACAM3, CERT1,
CFP, CHERP, CHST7, CHTF18, CIC, CLASRP, CLDN9, CMTR1, CNOT3, COTL1, CPSF1, CPSF7, CPXM1, CRTC2, CSF2RB, CSF3R, CSK, CSNK1D, CSNK1G2, CTC-507E2.2, CTD-2298J14.1, CXCR1, CXCR2, DCAF15, DENND4B,
DHX34, DOK3, DYSF, EFHD2, EGLN2, ERF, ESPL1, FAM157A, FAM193B, FAM47C, FAM9A, FBRS, FCGR3B, FFAR2, FGD3, FHOD1, FMNL1, FPR1, FRAT2, GAB2, GAK, GATAD2A, GGA3, GMIP, GNAI2,
GNB2, GPR152, GPSM3, GRAMD1A, GRK2, GSK3A, GTF2IP4, GTPBP6, HCFC1, HDAC10, HDAC7, HERC5, HIGD1B, HNRNPUL1, HSH2D, IMPDH1, INPPL1, KDM2A, KDM3B, KDM5C, KDM6B, KHSRP, KIF2C, KLF16, KLHL17,
KMT2B, KMT2D, KRT8P42, KRT8P50, LARS2, LDB1, LEMD2, LENG8, LILRB3, LLNLF-173C4.2, LRCH4, LRP10, LRRC55, MAFG, MAP2K7, MAPK8IP3, MAPKBP1, MARK2, MBD1, MBD6, MBOAT7, MCCC1, MED12, MED15, MED25,
MED28P3, MICAL1, MINK1, MMP25, MOGS, MPL, MSRB1, MTA1, MYO1F, MYO9B, NADK, NBEAL2, NCF1, NCF1B, NCF1C, NCF4, NDOR1, NFAM1, NTNG2, OR52K3P, PATL1, PBX2, PDGFRL, PDLIM7, PHC2,
PHF13, PIK3CD, PIN1P1, PKD1P6, PLCG1, POLR2A, POM121, POM121C, POU5F1P3, PPM1F, PPP1R18, PPP1R9B, PPP6R1, PRC1, PRKD2, PRMT2IP, PROK2, PRR12, PRR14, PRRC2A, PTPN12, PXDNL, R3HDM4, RAB35, RAB44,
RARA, RASGRP4, RAVER1, RCC2, RELT, REM2, REXO1, RMDN2, RNF167, RNF220, RNF44, RNPEP, RP11-1084J3.1, RP11-206L10.2, RP11-252I14.1, RP11-274B21.3, RP11-274B21.4, RP11-341D18.6, RP11-34P13.15, RP11-697E2.12, RP11-704M14.2, RP11-807C20.2, RP13-128O4.3, RP4-669L17.8, RP4-809F4.1,
RUMY3, RXFP4, SAMD4B, SAP25, SBNO2, SCAF1, SECTM1, SEMA4A, SETD1A, SF1, SF3A2, SH3BP5L, SHISA5, SHKBP1, SIGLEC5, SKI, SLC4A1APP1, SLC6A6, SMAP2, SMPD4, SNAPC4, SNRNP70, SP7, SPI1, SRRM2,
SRRT, STAM, STAT5B, STC1, STK40, STRN4, STX11, STXBP2, SUFU, SUPT5H, SYNGAP1, TACC3, TAOK2, TBKBP1, TCIRG1, TEPSIN, TFE3, TGFB1, TMEM259, TNK2, TPTE, TRAPPC14, TRIM25, TRIM28, TSC22D4,
TSPYL6, TTLL3, TUBBP9, TYK2, U2AF2, ULK1, UPF1, USF2, VASP, VSIR, WAS, WASH2P, WASH6P, WDTC1, XPO6, ZC3H3, ZDHHC18, ZFAND3, ZMIZ2, ZNF598, ZNF609, ZNF83, ZNF865, ZYX
